Pregnancy Complications
Homo sapiens, Rat Genome Database disease ontology annotations

Conditions or pathological processes associated with pregnancy. They can occur during or after pregnancy, and range from minor discomforts to serious diseases that require medical interventions. They include diseases in pregnant females, and pregnancies in females with diseases.

Identifier: DOID:9004702
Synonyms: Pregnancy Complication; pregnancy disorder
Parent terms: is a Female Urogenital Diseases and Pregnancy Complications
Child terms with annotated genes: ectopic pregnancy (1); intrahepatic cholestasis of pregnancy (7); familial gestational hyperthyroidism (1); gestational diabetes (110); oligohydramnios (84); placenta disease (205); Obstetric Labor Complications (321); Pregnancy in Diabetics (22); Pregnancy-Induced Hypertension (179); Puerperal Disorders (9); Fetal Death (19); Fetal Diseases (348); Prolonged Pregnancy (1); Spontaneous Abortions (166); Morning Sickness (10); Nuchal Cord (8); Prenatal Injuries (71); Neoplastic Pregnancy Complications (19); Maternal Phenylketonuria (2); Perinatal Death (17); Cardiovascular Pregnancy Complications (4); Pregnancy Complications, Infectious (3); Diabetic Embryopathy (1)
Further genes annotated only to more specific terms: 1095
Evidence codes: EXP inferred from experiment; IAGP association of genotype and phenotype; IDA direct assay; IEP expression pattern; ISO sequence orthology

Genes annotated directly (10):
- JAK2 (Janus kinase 2): EXP from CTD PMID:19636672
- FAAH (fatty acid amide hydrolase): EXP from CTD PMID:16886060
- HBB (hemoglobin subunit beta): IDA PMID:23873403
- CLEC4M (C-type lectin domain family 4 member M): susceptibility, ISO PMID:22338216
- NFKBIA (NFKB inhibitor alpha): susceptibility, IAGP PMID:25792174
- KLRK1 (killer cell lectin like receptor K1): treatment, ISO PMID:28438315
- EPO (erythropoietin): IEP PMID:15502930
- NCOA2 (nuclear receptor coactivator 2): ISO PMID:20660062
- HSD11B2 (hydroxysteroid 11-beta dehydrogenase 2): EXP from CTD PMID:11932298
- SERPINE1 (serpin family E member 1): IAGP PMID:10909993
